# GO0000977 rna polymerase ii regulatory region sequence specific dna binding

Organism: Homo sapiens
Source: miEAA, miRWalk GO mature

microRNAs (40):
- hsa-let-7b-5p
- hsa-let-7c-5p
- hsa-let-7f-5p
- hsa-miR-1-3p
- hsa-miR-106b-5p
- hsa-miR-122-5p
- hsa-miR-130a-3p
- hsa-miR-130b-3p
- hsa-miR-132-3p
- hsa-miR-148b-3p
- hsa-miR-149-5p
- hsa-miR-155-5p
- hsa-miR-16-5p
- hsa-miR-17-5p
- hsa-miR-181a-5p
- hsa-miR-18a-5p
- hsa-miR-199a-3p
- hsa-miR-199a-5p
- hsa-miR-19b-3p
- hsa-miR-200b-3p
- hsa-miR-20a-5p
- hsa-miR-21-5p
- hsa-miR-218-5p
- hsa-miR-222-3p
- hsa-miR-223-3p
- hsa-miR-26b-5p
- hsa-miR-301a-3p
- hsa-miR-30a-3p
- hsa-miR-320a-3p
- hsa-miR-335-5p
- hsa-miR-342-5p
- hsa-miR-34a-5p
- hsa-miR-375-3p
- hsa-miR-532-5p
- hsa-miR-615-3p
- hsa-miR-877-5p
- hsa-miR-92a-3p
- hsa-miR-93-5p
- hsa-miR-98-5p
- hsa-miR-99a-5p
